microRNA set: phenylpropanoid metabolic process (GO:0009698)
Species: Arabidopsis thaliana
Database: miEAA, GO Annotations indirect mature

microRNAs (1):
ath-miR397a
